Organism: Xenopus tropicalis
Source: Alliance of Genome Resources disease annotations
Evidence codes: IEA electronic annotation

Associated genes (1):
- skic2 (SKI2 subunit of superkiller complex): implicated via orthology, IEA based on SKI2 (Sce), SKIC2 (Hsa)

Disease: trichohepatoenteric syndrome 2
A trichohepatoenteric syndrome that has material basis in homozygous or compound heterozygous mutation in the SKIV2L gene on chromosome 6p21.33.
Identifier: DOID:0111416
Synonyms: SKIC2 & SKIV2L-RELATED DISORDERS; SKIC2-RELATED CONDITION; THES2
Parent terms: is a trichohepatoenteric syndrome
